putrescine oxidase activity
Gallus gallus, Gene Ontology annotations

Catalysis of the reaction: H2O + O2 + putrescine = 4-aminobutanal + H2O2 + NH4+.

Identifier: GO:0050232
Synonyms: putrescine:oxygen oxidoreductase (deaminating)
Parent terms: is a diamine oxidase activity
Aspect: molecular function
Evidence codes: IEA electronic annotation

Genes annotated directly (1):
- AOC1 (amine oxidase, copper containing 1): enables, IEA
